Organism: Homo sapiens
Source: miEAA, NPInter precursor

microRNAs (2):
- hsa-mir-148a
- hsa-mir-148b

microRNA set: TRAPPC6B
